# CCNE2

Organism: Homo sapiens
Source: Harmonizome dataset Pathway Commons Protein-Protein Interactions
Set type: interacting protein
Association: protein-protein associations from low-throughput or high-throughput protein-protein interaction data
Measurement: association by data aggregation

cyclin E2. The protein encoded by this gene belongs to the highly conserved cyclin family, whose members are characterized by a dramatic periodicity in protein abundance through the cell cycle. Cyclins function as regulators of CDK kinases. Different cyclins exhibit distinct expression and degradation patterns which contribute to the temporal coordination of each mitotic event. This cyclin forms a complex with and functions as a regulatory subunit of CDK2. This cyclin has been shown to specifically interact with CIP/KIP family of CDK inhibitors, and plays a role in cell cycle G1/S transition. The expression of this gene peaks at the G1-S phase and exhibits a pattern of tissue specificity distinct from that of cyclin E1. A significantly increased expression level of this gene was observed in tumor-derived cells. [provided by RefSeq, Jul 2008] (NCBI Entrez Gene Database, 9134)

Genes (107):
- APP (amyloid beta precursor protein)
- AURKA (aurora kinase A)
- CCNA2 (cyclin A2)
- CCNB1 (cyclin B1)
- CCNB2 (cyclin B2)
- CCND1 (cyclin D1)
- CCNE1 (cyclin E1)
- CCNH (cyclin H)
- CCNJ (cyclin J)
- CDC20 (cell division cycle 20)
- CDC25A (cell division cycle 25A)
- CDK1 (cyclin dependent kinase 1)
- CDK13 (cyclin dependent kinase 13)
- CDK2 (cyclin dependent kinase 2)
- CDK3 (cyclin dependent kinase 3)
- CDK7 (cyclin dependent kinase 7)
- CDKN1A (cyclin dependent kinase inhibitor 1A)
- CDKN1B (cyclin dependent kinase inhibitor 1B)
- CDKN1C (cyclin dependent kinase inhibitor 1C)
- CDT1 (chromatin licensing and DNA replication factor 1)
- CKS1B (CDC28 protein kinase regulatory subunit 1B)
- CKS2 (CDC28 protein kinase regulatory subunit 2)
- CREBBP (CREB binding lysine acetyltransferase)
- CUL1 (cullin 1)
- DDX17 (DEAD-box helicase 17)
- E2F4 (E2F transcription factor 4)
- E2F5 (E2F transcription factor 5)
- EP300 (EP300 lysine acetyltransferase)
- FBXW7 (F-box and WD repeat domain containing 7)
- GMNN (geminin DNA replication inhibitor)
- GOLGA2 (golgin A2)
- H1-1 (H1.1 linker histone, cluster member)
- HNRNPD (heterogeneous nuclear ribonucleoprotein D)
- HSP90AA1 (heat shock protein 90 alpha family class A member 1)
- HSP90AB1 (heat shock protein 90 alpha family class B member 1)
- IMPDH2 (inosine monophosphate dehydrogenase 2)
- ISCU (iron-sulfur cluster assembly enzyme)
- LIN37 (lin-37 DREAM MuvB core complex component)
- LIN52 (lin-52 DREAM MuvB core complex component)
- LIN54 (lin-54 DREAM MuvB core complex component)
- LIN9 (lin-9 DREAM MuvB core complex component)
- MAPK15 (mitogen-activated protein kinase 15)
- MNAT1 (MNAT1 component of CDK activating kinase)
- NONO (non-POU domain containing octamer binding)
- ORC3 (origin recognition complex subunit 3)
- PKMYT1 (protein kinase, membrane associated tyrosine/threonine 1)
- PRKN (parkin RBR E3 ubiquitin protein ligase)
- PSMA1 (proteasome 20S subunit alpha 1)
- PSMA2 (proteasome 20S subunit alpha 2)
- PSMA3 (proteasome 20S subunit alpha 3)
- PSMA4 (proteasome 20S subunit alpha 4)
- PSMA5 (proteasome 20S subunit alpha 5)
- PSMA6 (proteasome 20S subunit alpha 6)
- PSMA7 (proteasome 20S subunit alpha 7)
- PSMB1 (proteasome 20S subunit beta 1)
- PSMB10 (proteasome 20S subunit beta 10)
- PSMB2 (proteasome 20S subunit beta 2)
- PSMB3 (proteasome 20S subunit beta 3)
- PSMB4 (proteasome 20S subunit beta 4)
- PSMB5 (proteasome 20S subunit beta 5)
- PSMB6 (proteasome 20S subunit beta 6)
- PSMB7 (proteasome 20S subunit beta 7)
- PSMB8 (proteasome 20S subunit beta 8)
- PSMB9 (proteasome 20S subunit beta 9)
- PSMC1 (proteasome 26S subunit, ATPase 1)
- PSMC2 (proteasome 26S subunit, ATPase 2)
- PSMC3 (proteasome 26S subunit, ATPase 3)
- PSMC4 (proteasome 26S subunit, ATPase 4)
- PSMC5 (proteasome 26S subunit, ATPase 5)
- PSMC6 (proteasome 26S subunit, ATPase 6)
- PSMD1 (proteasome 26S subunit, non-ATPase 1)
- PSMD10 (proteasome 26S subunit, non-ATPase 10)
- PSMD11 (proteasome 26S subunit, non-ATPase 11)
- PSMD12 (proteasome 26S subunit, non-ATPase 12)
- PSMD13 (proteasome 26S subunit, non-ATPase 13)
- PSMD14 (proteasome 26S subunit, non-ATPase 14)
- PSMD2 (proteasome 26S subunit ubiquitin receptor, non-ATPase 2)
- PSMD3 (proteasome 26S subunit, non-ATPase 3)
- PSMD4 (proteasome 26S subunit ubiquitin receptor, non-ATPase 4)
- PSMD5 (proteasome 26S subunit, non-ATPase 5)
- PSMD6 (proteasome 26S subunit, non-ATPase 6)
- PSMD7 (proteasome 26S subunit, non-ATPase 7)
- PSMD8 (proteasome 26S subunit, non-ATPase 8)
- PSMD9 (proteasome 26S subunit, non-ATPase 9)
- PSME1 (proteasome activator subunit 1)
- PSME2 (proteasome activator subunit 2)
- PSME3 (proteasome activator subunit 3)
- PSMF1 (proteasome inhibitor subunit 1)
- PTEN (phosphatase and tensin homolog)
- RB1 (RB transcriptional corepressor 1)
- RBBP4 (RB binding protein 4, chromatin remodeling factor)
- RBL1 (RB transcriptional corepressor like 1)
- RBL2 (RB transcriptional corepressor like 2)
- RPA3 (replication protein A3)
- SCML2 (Scm polycomb group protein like 2)
- SEPTIN9 (septin 9)
- SKP1 (S-phase kinase associated protein 1)
- SKP2 (S-phase kinase associated protein 2)
- SUMO2 (small ubiquitin like modifier 2)
- SUMO3 (small ubiquitin like modifier 3)
- TCOF1 (treacle ribosome biogenesis factor 1)
- TFDP1 (transcription factor Dp-1)
- TFDP2 (transcription factor Dp-2)
- TP73 (tumor protein p73)
- UBC (ubiquitin C)
- USP3 (ubiquitin specific peptidase 3)
- WEE1 (WEE1 G2 checkpoint kinase)

Link: http://www.ncbi.nlm.nih.gov/gene/9134
